Organism: Homo sapiens
Source: GeneSigDB
Tissue: Breast
Study organism: Human
Platform: Custom cDNA Array
Source paper: PMID 17224074, Table11

Genes (13):
- CAV1 (caveolin 1)
- CDH1 (cadherin 1)
- ESR1 (estrogen receptor 1)
- FBXW7 (F-box and WD repeat domain containing 7)
- FOXA1 (forkhead box A1)
- FOXC1 (forkhead box C1)
- FZD7 (frizzled class receptor 7)
- MYBL2 (MYB proto-oncogene like 2)
- PIN1 (peptidylprolyl cis/trans isomerase, NIMA-interacting 1)
- RB1CC1 (RB1 inducible coiled-coil 1)
- RERG (RAS like estrogen regulated growth inhibitor)
- TP53I3 (tumor protein p53 inducible protein 3)
- XBP1 (X-box binding protein 1)

Signature: Breast_Chanock07_16genes
Table 1 Somatic alterations by region in breast cancer re-sequence analysis
